# regulation of protein phosphorylation

Organism: Rattus norvegicus
Source: Gene Ontology annotations
Aspect: biological process
Evidence codes: IMP mutant phenotype; ISS sequence or structural similarity

Any process that modulates the frequency, rate or extent of addition of phosphate groups into an amino acid in a protein.

Genes annotated directly (4):
- Fer (FER tyrosine kinase): involved in, ISS
- Hspb1 (heat shock protein family B (small) member 1): involved in, ISS
- Ppp2ca (protein phosphatase 2 catalytic subunit alpha): acts upstream of or within, IMP PMID:19029245
- Ppp2r5b (protein phosphatase 2, regulatory subunit B', beta): acts upstream of or within, IMP PMID:19029245

Further genes annotated to more specific terms (86):
- Dnaja1 (DnaJ heat shock protein family (Hsp40) member A1)
- Bdnf (brain-derived neurotrophic factor)
- Fgf1 (fibroblast growth factor 1)
- Ereg (epiregulin)
- Rack1 (receptor for activated C kinase 1)
- C1qtnf9 (C1q and TNF related 9)
- Adcy8 (adenylate cyclase 8)
- Map3k7 (mitogen activated protein kinase kinase kinase 7)
- Zgpat (zinc finger CCCH-type and G-patch domain containing)
- Rapgef2 (Rap guanine nucleotide exchange factor 2)
- Apc (APC regulator of WNT signaling pathway)
- Gas6 (growth arrest specific 6)
- Fgr (FGR proto-oncogene, Src family tyrosine kinase)
- Lep (leptin)
- Lyn (LYN proto-oncogene, Src family tyrosine kinase)
- Adcyap1 (adenylate cyclase activating polypeptide 1)
- Stk11 (serine/threonine kinase 11)
- Eif2ak3 (eukaryotic translation initiation factor 2 alpha kinase 3)
- Sirt2 (sirtuin 2)
- Prr5l (proline rich 5 like)
- Arl2bp (ARF like GTPase 2 binding protein)
- Cib1 (calcium and integrin binding 1)
- Ceacam1 (CEA cell adhesion molecule 1)
- Epha7 (Eph receptor A7)
- Cdk5rap3 (CDK5 regulatory subunit associated protein 3)
- Chp1 (calcineurin-like EF-hand protein 1)
- C3 (complement C3)
- Adarb1 (adenosine deaminase, RNA-specific, B1)
- Hdac3 (histone deacetylase 3)
- Ptk2b (protein tyrosine kinase 2 beta)
- Cdk5rap1 (CDK5RAP1 mitochondrial tRNA methylthiotransferase)
- Cadm4 (cell adhesion molecule 4)
- Jak2 (Janus kinase 2)
- Ptpn2 (protein tyrosine phosphatase, non-receptor type 2)
- Pdcd4 (programmed cell death 4)
- Trib3 (tribbles pseudokinase 3)
- Mapk8ip1 (mitogen-activated protein kinase 8 interacting protein 1)
- Hmga2 (high mobility group AT-hook 2)
- Mad2l2 (mitotic arrest deficient 2 like 2)
- Ppia (peptidylprolyl isomerase A)
- Errfi1 (ERBB receptor feedback inhibitor 1)
- Akap13 (A-kinase anchoring protein 13)
- Rac1 (Rac family small GTPase 1)
- Rgs14 (regulator of G-protein signaling 14)
- Srcin1 (SRC kinase signaling inhibitor 1)
- Pdgfb (platelet derived growth factor subunit B)
- Ralbp1 (ralA binding protein 1)
- Als2 (alsin Rho guanine nucleotide exchange factor ALS2)
- Tab2 (TGF-beta activated kinase 1/MAP3K7 binding protein 2)
- Jtb (jumping translocation breakpoint)
- Ptprc (protein tyrosine phosphatase, receptor type, C)
- Atg14 (autophagy related 14)
- Rhoa (ras homolog family member A)
- Thpol1 (thrombopoietin like 1)
- Fgd4 (FYVE, RhoGEF and PH domain containing 4)
- Cdk12 (cyclin-dependent kinase 12)
- Ngf (nerve growth factor)
- Strada (STE20 related adaptor alpha)
- Ppial4d (peptidylprolyl isomerase A (cyclophilin A)-like 4D)
- Rb1 (RB transcriptional corepressor 1)
- Cacul1 (CDK2-associated, cullin domain 1)
- Fndc1 (fibronectin type III domain containing 1)
- Pdgfrb (platelet derived growth factor receptor beta)
- Pdcd10 (programmed cell death 10)
- Cnksr3 (Cnksr family member 3)
- Spdya (speedy/RINGO cell cycle regulator family member A)
- Erbb4 (erb-b2 receptor tyrosine kinase 4)
- Vegfa (vascular endothelial growth factor A)
- Thy1 (Thy-1 cell surface antigen)
- Psmd10 (proteasome 26S subunit, non-ATPase 10)
- Gskip (GSK3B interacting protein)
- Nherf1 (NHERF family PDZ scaffold protein 1)
- Niban1 (niban apoptosis regulator 1)
- Csf1r (colony stimulating factor 1 receptor)
- Il34 (interleukin 34)
- Rap2b (RAP2B, member of RAS oncogene family)
- Crebl2 (cAMP responsive element binding protein-like 2)
- Reln (reelin)
- Mt3 (metallothionein 3)
- Hes1 (hes family bHLH transcription factor 1)
- Pard3 (par-3 family cell polarity regulator)
- Kdr (kinase insert domain receptor)
- Rap1a (RAP1A, member of RAS oncogene family)
- Arrb1 (arrestin, beta 1)
- Dnajc3 (DnaJ heat shock protein family (Hsp40) member C3)
- Nrg1 (neuregulin 1)

Identifier: GO:0001932
Synonyms: regulation of protein amino acid phosphorylation
Parent terms: is a regulation of protein modification process; is a regulation of phosphorylation
Regulates: regulates protein phosphorylation
Child terms with annotated genes: negative regulation of protein phosphorylation (31); positive regulation of protein phosphorylation (57); regulation of peptidyl-threonine phosphorylation (3); regulation of protein autophosphorylation (6); regulation of peptidyl-serine phosphorylation (4); regulation of protein kinase activity (56); regulation of peptidyl-tyrosine phosphorylation (14); regulation of endoplasmic reticulum stress-induced eIF2 alpha phosphorylation (1)
